Mast cell, Choroid
Homo sapiens, CellMarker 2.0

Cell Ontology: CL:0000097
Papers: Single-cell transcriptomics of the human retinal pigment epithelium and choroid in health and macular degeneration. Proceedings of the National Academy of Sciences of the United States of America 2019 (PMID 31712411)
Tissue: Choroid
Condition: normal

Marker genes (1):
- KIT (KIT proto-oncogene, receptor tyrosine kinase): experiment (PMID 31712411)
